WP485 Alpha6 Beta4 Integrin Signaling Pathway
Rattus norvegicus, miEAA, miRWalk Pathways mature

microRNAs (20):
rno-miR-138-5p, rno-miR-320-3p, rno-miR-384-5p, rno-let-7b-5p, rno-miR-124-3p, rno-let-7i-5p, rno-let-7b, rno-miR-23b-3p, rno-miR-382-5p, rno-miR-92a-3p, rno-miR-129-5p, rno-miR-185-5p, rno-miR-338-3p, rno-miR-208a-3p, rno-miR-144-3p, rno-miR-223-3p, rno-let-7c-5p, rno-let-7a-5p, rno-let-7d-3p, rno-let-7i
